# mmu-miR-344-3p

Organism: Mus musculus
Source: DIANA-TarBase v9

Targets supported by HITS-CLIP (58):
- 9530068E07Rik (RIKEN cDNA 9530068E07 gene)
- Acsl3 (acyl-CoA synthetase long-chain family member 3)
- Adgrl1 (adhesion G protein-coupled receptor L1)
- Ahcyl2 (S-adenosylhomocysteine hydrolase-like 2)
- Apc (APC, WNT signaling pathway regulator)
- Atp2b2 (ATPase, Ca++ transporting, plasma membrane 2)
- Bmpr2 (bone morphogenetic protein receptor type 2)
- Calr (calreticulin)
- Cblb (Cbl proto-oncogene b)
- Chd7 (chromodomain helicase DNA binding protein 7)
- Cipc (CLOCK interacting protein, circadian)
- Cit (citron)
- Cpe (carboxypeptidase E)
- Dclk2 (doublecortin-like kinase 2)
- Gad1 (glutamate decarboxylase 1)
- Gatad2b (GATA zinc finger domain containing 2B)
- Glrb (glycine receptor, beta subunit)
- Hdlbp (high density lipoprotein (HDL) binding protein)
- Hnrnpr (heterogeneous nuclear ribonucleoprotein R)
- Ilkap (integrin-linked kinase-associated serine/threonine phosphatase 2C)
- Ilrun (inflammation and lipid regulator with UBA-like and NBR1-like domains)
- Inpp4a (inositol polyphosphate-4-phosphatase, type I)
- Klf13 (Kruppel-like transcription factor 13)
- Klf9 (Kruppel-like transcription factor 9)
- Laptm4a (lysosomal-associated protein transmembrane 4A)
- Macf1 (microtubule-actin crosslinking factor 1)
- Marcks (myristoylated alanine rich protein kinase C substrate)
- Mycbp (MYC binding protein)
- Myo5a (myosin VA)
- Nell2 (NEL-like 2)
- Nrcam (neuronal cell adhesion molecule)
- Ntm (neurotrimin)
- Opcml (opioid binding protein/cell adhesion molecule-like)
- Paqr8 (progestin and adipoQ receptor family member VIII)
- Peg3 (paternally expressed 3)
- Phip (pleckstrin homology domain interacting protein)
- Ppl (periplakin)
- Ppp2ca (protein phosphatase 2 (formerly 2A), catalytic subunit, alpha isoform)
- Prkcb (protein kinase C, beta)
- Prrc2b (proline-rich coiled-coil 2B)
- Ptprk (protein tyrosine phosphatase receptor type K)
- Ralgapa1 (Ral GTPase activating protein, alpha subunit 1)
- Rasgrp1 (RAS guanyl releasing protein 1)
- Rpl4 (ribosomal protein L4)
- S1pr3 (sphingosine-1-phosphate receptor 3)
- Slc38a2 (solute carrier family 38, member 2)
- Slitrk3 (SLIT and NTRK-like family, member 3)
- Tanc2 (tetratricopeptide repeat, ankyrin repeat and coiled-coil containing 2)
- Tmsb4x (thymosin, beta 4, X chromosome)
- Tpi1 (triosephosphate isomerase 1)
- Ttc3 (tetratricopeptide repeat domain 3)
- Uba2 (ubiquitin-like modifier activating enzyme 2)
- Ubr5 (ubiquitin protein ligase E3 component n-recognin 5)
- Vps35 (VPS35 retromer complex component)
- Wdfy3 (WD repeat and FYVE domain containing 3)
- Zbtb34 (zinc finger and BTB domain containing 34)
- Zcchc24 (zinc finger, CCHC domain containing 24)
- Zfp938 (zinc finger protein 938)
